Disease: hypoplastic or aplastic tibia with polydactyly
Species: Homo sapiens
Database: Alliance of Genome Resources disease annotations
Description: A syndrome characterized by preaxial polydactyly of the hands and feet and hypoplasia or aplasia of the tibia that has material basis in heterozygous mutation in the SHH regulatory region (ZRS) located in intron 5 of the LMBR1 gene on chromosome 7q36.3.
Identifier: DOID:0111564
Synonyms: absence of tibia with polydactyly; absent tibia-polydactyly syndrome; hypoplasia of tibia with polydactyly; hypoplasia or aplasia of tibia with polydactyly; hypoplastic tibiae-postaxial polydactyly syndrome; polydactyly with absent tibia
Parent terms: is a autosomal dominant disease; is a polydactyly; is a syndrome; is a Ectromelia; is a Absence of Tibia
Evidence codes: IAGP association of genotype and phenotype

Associated genes (2):
- LMBR1 (limb development membrane protein 1): implicated, IAGP
- SHH (sonic hedgehog signaling molecule): implicated, IAGP PMID:19847792
